# synaptic vesicle membrane

Organism: Mus musculus
Source: miEAA, miRPathDB GO Cellular component mature

microRNAs (1):
- mmu-miR-3964
